GO term: peptide pheromone maturation
Species: Candida parapsilosis CDC317
Database: Gene Ontology annotations
Description: The generation of a mature, active peptide pheromone via processes unique to its processing and modification. An example of this process is found in Saccharomyces cerevisiae.
Identifier: GO:0007323
Synonyms: pheromone processing
Parent terms: is a protein maturation
Aspect: biological process
Evidence codes: IEA electronic annotation

Genes annotated directly (1):
- CPAR2_603740 (protein-S-isoprenylcysteine carboxyl O-methyltransferase): acts upstream of or within, IEA
